Gene set: vaginal
Species: Homo sapiens
Database: Harmonizome dataset GeneRIF Biological Term Annotations
Set type: biological term
Association: gene-biological term associations from literature-supported statements describing functions of genes
Measurement: association by literature curation

Genes (69):
- CAPN1 (calpain 1)
- MIB1 (MIB E3 ubiquitin protein ligase 1)
- ESR2 (estrogen receptor 2)
- CAPN2 (calpain 2)
- FN1 (fibronectin 1)
- IGFBP1 (insulin like growth factor binding protein 1)
- IL1B (interleukin 1 beta)
- AFP (alpha fetoprotein)
- BAD (BCL2 associated agonist of cell death)
- PI3 (peptidase inhibitor 3)
- MMP1 (matrix metallopeptidase 1)
- BAX (BCL2 associated X, apoptosis regulator)
- FBLN5 (fibulin 5)
- TNF (tumor necrosis factor)
- ESR1 (estrogen receptor 1)
- ANGPTL4 (angiopoietin like 4)
- INHBB (inhibin subunit beta B)
- PTGS2 (prostaglandin-endoperoxide synthase 2)
- CDKN2A (cyclin dependent kinase inhibitor 2A)
- CALCA (calcitonin related polypeptide alpha)
- ESRRA (estrogen related receptor alpha)
- BCL2L1 (BCL2 like 1)
- VIPR1 (vasoactive intestinal peptide receptor 1)
- ADIPOQ (adiponectin, C1Q and collagen domain containing)
- MAP1LC3A (microtubule associated protein 1 light chain 3 alpha)
- IL6 (interleukin 6)
- ELN (elastin)
- UCHL1 (ubiquitin C-terminal hydrolase L1)
- CCL4 (C-C motif chemokine ligand 4)
- NPY (neuropeptide Y)
- CGB3 (chorionic gonadotropin subunit beta 3)
- A2M (alpha-2-macroglobulin)
- FUT5 (fucosyltransferase 5)
- TGFB1 (transforming growth factor beta 1)
- MRC1 (mannose receptor C-type 1)
- EZR (ezrin)
- MMP8 (matrix metallopeptidase 8)
- CAMP (cathelicidin antimicrobial peptide)
- ATP1A1 (ATPase Na+/K+ transporting subunit alpha 1)
- MUC16 (mucin 16, cell surface associated)
- TLR4 (toll like receptor 4)
- BCL2 (BCL2 apoptosis regulator)
- ICAM1 (intercellular adhesion molecule 1)
- MBL2 (mannose binding lectin 2)
- DEFB4A (defensin beta 4A)
- SERPINA12 (serpin family A member 12)
- IL22 (interleukin 22)
- HOXA13 (homeobox A13)
- WFDC2 (WAP four-disulfide core domain 2)
- EFEMP1 (EGF-like fibulin extracellular matrix protein 1)
- IL1RN (interleukin 1 receptor antagonist)
- NPPB (natriuretic peptide B)
- ACHE (acetylcholinesterase (Yt blood group))
- MMP13 (matrix metallopeptidase 13)
- ITGB2 (integrin subunit beta 2)
- ESRRG (estrogen related receptor gamma)
- PGC (progastricsin)
- CALD1 (caldesmon 1)
- VIP (vasoactive intestinal peptide)
- LGALS3 (galectin 3)
- CXCL8 (C-X-C motif chemokine ligand 8)
- INHA (inhibin subunit alpha)
- CCL20 (C-C motif chemokine ligand 20)
- SLPI (secretory leukocyte peptidase inhibitor)
- IDO1 (indoleamine 2,3-dioxygenase 1)
- MMP9 (matrix metallopeptidase 9)
- CXCR1 (C-X-C motif chemokine receptor 1)
- IL4 (interleukin 4)
- ITGAM (integrin subunit alpha M)
